# periventricular nodular heterotopia

Organism: Homo sapiens
Source: Alliance of Genome Resources disease annotations
Evidence codes: IAGP association of genotype and phenotype; IEA electronic annotation

A congenital nervous system abnormality characterized by non proper migration of neurons during the early development of the fetal brain.

Associated genes (2):
- FLNA (filamin A): implicated via orthology, IEA based on Flna (Mmu), Flna (Rno) | implicated, IAGP PMID:9883725; IAGP PMID:23873601; IAGP PMID:11532987; 1 more
- ARFGEF2 (ARF guanine nucleotide exchange factor 2): implicated, IAGP PMID:14647276; IAGP

Further genes annotated to more specific terms (4):
- ARF1 (ARF GTPase 1)
- ERMARD (ER membrane associated RNA degradation)
- MAP1B (microtubule associated protein 1B)
- NEDD4L (NEDD4 like E3 ubiquitin protein ligase)

Identifier: DOID:0050454
Synonyms: bilateral periventricular nodular heterotopia; BPNH; familial nodular heterotopia; familial nodular heterotopias; NHBP; Periventricular Heterotopia
Parent terms: is a congenital nervous system abnormality; is a Malformations of Cortical Development, Group II
Child terms with annotated genes: periventricular nodular heterotopia 8 (1); periventricular nodular heterotopia 9 (1); periventricular nodular heterotopia 6 (1); periventricular nodular heterotopia 7 (1)
